# cellular response to cold

Organism: Drosophila melanogaster
Source: Gene Ontology annotations
Aspect: biological process
Evidence codes: IDA direct assay; IMP mutant phenotype

Any process that results in a change in state or activity of a cell (in terms of movement, secretion, enzyme production, gene expression, etc.) as a result of a cold stimulus, a temperature stimulus below the optimal temperature for that organism.

Genes annotated directly (5):
- brv1 (brivido-1): involved in, IMP PMID:21335241
- CG1946 (uncharacterized protein): involved in, IMP PMID:40442407
- Prx4 (Peroxiredoxin 4): involved in, IDA PMID:23271054
- brv2 (brivido-2): involved in, IMP PMID:21335241
- Dgat2 (Diacylglycerol O-acyltransferase 2): involved in, IMP PMID:40442407

Identifier: GO:0070417
Synonyms: cellular response to cold stress
Parent terms: is a response to cold; is a cellular response to stress
